# Facial palsy

Organism: Homo sapiens
Source: Human Phenotype Ontology gene annotations

Facial nerve palsy is a dysfunction of cranial nerve VII (the facial nerve) that results in inability to control facial muscles on the affected side with weakness of the muscles of facial expression and eye closure. This can either be present in unilateral or bilateral form.

Genes with this phenotype in their diseases (157):
- OSTM1: autosomal recessive osteopetrosis 5 (OMIM:259720, 1/1)
- REL: 2p15p16.1 microdeletion syndrome (ORPHA:261349, occasional)
- ALG14: Congenital myasthenic syndrome with glycosylation defect (ORPHA:353327, occasional)
- RYR1: Autosomal recessive centronuclear myopathy (ORPHA:169186, frequent); congenital multicore myopathy with external ophthalmoplegia (OMIM:255320); Moderate multiminicore disease with hand involvement (ORPHA:178145, frequent); 1 more
- LAMA2 (laminin subunit alpha 2): Laminin subunit alpha 2-related congenital muscular dystrophy (ORPHA:258, frequent)
- MTM1: X-linked myotubular myopathy (OMIM:310400)
- PEX2: Infantile Refsum disease (ORPHA:772, occasional)
- RRM2B: Autosomal dominant progressive external ophthalmoplegia (ORPHA:254892, frequent)
- MEGF10: MEGF10-related myopathy (OMIM:614399, 6/9)
- SMCHD1: facioscapulohumeral muscular dystrophy 2 (OMIM:158901, 3/33)
- GNE: GNE myopathy (ORPHA:602, occasional)
- PEX26: Infantile Refsum disease (ORPHA:772, occasional)
- TPM2: Typical nemaline myopathy (ORPHA:171436, frequent); Cap myopathy (ORPHA:171881, occasional)
- MUSK: congenital myasthenic syndrome 4C (OMIM:608931)
- COLQ: Synaptic congenital myasthenic syndrome (ORPHA:98915, frequent)
- BTNL2: sarcoidosis, susceptibility to, 2 (OMIM:612387); Sarcoidosis (ORPHA:797, occasional)
- POLG: Autosomal dominant progressive external ophthalmoplegia (ORPHA:254892, frequent); progressive external ophthalmoplegia with mitochondrial DNA deletions, autosomal recessive 1 (OMIM:258450, 1/1); Autosomal recessive progressive external ophthalmoplegia (ORPHA:254886, frequent); 1 more
- PEX16: Infantile Refsum disease (ORPHA:772, occasional)
- SLC5A7: congenital myasthenic syndrome 20 (OMIM:617143, 5/5)
- SMO: Meningioma (ORPHA:2495, occasional)
- SLC19A3: biotin-responsive basal ganglia disease (OMIM:607483, 3/10)
- UBA1: infantile-onset X-linked spinal muscular atrophy (OMIM:301830)
- KLHL41: Typical nemaline myopathy (ORPHA:171436, frequent); Intermediate nemaline myopathy (ORPHA:171433, frequent); Severe congenital nemaline myopathy (ORPHA:171430, frequent)
- SPTBN4 (spectrin beta, non-erythrocytic 4): neurodevelopmental disorder with hypotonia, neuropathy, and deafness (OMIM:617519)
- CHRNA1: myasthenic syndrome, congenital, 1B, fast-channel (OMIM:608930)
- DLL4: Aplasia cutis congenita (ORPHA:1114, occasional)
- MTMR14: autosomal dominant centronuclear myopathy (OMIM:160150)
- SELENON: rigid spine muscular dystrophy 1 (OMIM:602771, 15/17)
- SMARCE1: Meningioma (ORPHA:2495, occasional)
- CHRNE (cholinergic receptor nicotinic epsilon subunit): congenital myasthenic syndrome 4C (OMIM:608931)
- PIK3CA: Meningioma (ORPHA:2495, occasional)
- ITGB4: Aplasia cutis congenita (ORPHA:1114, occasional)
- UBE2T: Fanconi anemia complementation group T (OMIM:616435, 1/2)
- LRP4: sclerosteosis 2 (OMIM:614305, 2/2); Sclerosteosis (ORPHA:3152, frequent)
- MGME1: mitochondrial DNA depletion syndrome 11 (OMIM:615084)
- PEX1: Infantile Refsum disease (ORPHA:772, occasional)
- NEFL: Charcot-Marie-Tooth disease type 2E (OMIM:607684, occasional)
- ANO5: autosomal recessive limb-girdle muscular dystrophy type 2L (OMIM:611307); Anoctamin-5-related limb-girdle muscular dystrophy R12 (ORPHA:206549, occasional)
- BMS1: Aplasia cutis congenita (ORPHA:1114, occasional)
- AMER1: Osteopathia striata-cranial sclerosis syndrome (ORPHA:2780, occasional); osteopathia striata with cranial sclerosis (OMIM:300373)
- SNX10: autosomal recessive osteopetrosis 8 (OMIM:615085, 1/8)
- ACTA1: Zebra body myopathy (ORPHA:97240, very frequent); Typical nemaline myopathy (ORPHA:171436, frequent); Intermediate nemaline myopathy (ORPHA:171433, frequent); 3 more
- COL6A1: Ullrich congenital muscular dystrophy 1A (OMIM:254090)
- SLC52A3: Brown-Vialetto-van Laere syndrome 1 (OMIM:211530, 2/9)
- LMOD3: nemaline myopathy 10 (OMIM:616165, 2/2); Typical nemaline myopathy (ORPHA:171436, frequent); Severe congenital nemaline myopathy (ORPHA:171430, frequent)
- GJC2: leukodystrophy, hypomyelinating, 2 (OMIM:608804, 5/5)
- TWNK: Autosomal dominant progressive external ophthalmoplegia (ORPHA:254892, frequent)
- PEX3: Infantile Refsum disease (ORPHA:772, occasional)
- ASAH1: spinal muscular atrophy-progressive myoclonic epilepsy syndrome (OMIM:159950, 3/6)
- BICRA: Coffin-Siris syndrome 12 (OMIM:619325, 1/12)
- ANTXR1: GAPO syndrome (OMIM:230740, 1/4)
- LRP5: Hyperostosis corticalis generalisata (ORPHA:3416, frequent); Endosteal hyperostosis, Worth type (ORPHA:2790, occasional); Osteosclerosis-developmental delay-craniosynostosis syndrome (ORPHA:178377, occasional)
- SH3TC2: Charcot-Marie-Tooth disease type 4C (OMIM:601596)
- SLC52A2 (solute carrier family 52 member 2): Brown-Vialetto-van Laere syndrome 2 (OMIM:614707)
- AKT1: Meningioma (ORPHA:2495, occasional)
- EYA1: branchiootorenal syndrome 1 (OMIM:113650); BOR syndrome (ORPHA:107, occasional); Branchiootic syndrome (ORPHA:52429, occasional)
- TCIRG1: autosomal recessive osteopetrosis 1 (OMIM:259700)
- ALG2: Congenital myasthenic syndrome with glycosylation defect (ORPHA:353327, occasional)
- PEX5: Infantile Refsum disease (ORPHA:772, occasional)
- PLXND1: Moebius syndrome (ORPHA:570, very frequent)
- POLG2: Autosomal dominant progressive external ophthalmoplegia (ORPHA:254892, frequent); progressive external ophthalmoplegia with mitochondrial DNA deletions, autosomal dominant 4 (OMIM:610131)
- FKRP: Congenital muscular dystrophy with intellectual disability (ORPHA:370968, occasional); muscular dystrophy-dystroglycanopathy type B5 (OMIM:606612)
- MYMX (myomixer, myoblast fusion factor): Carey-Fineman-Ziter syndrome (ORPHA:1358, very frequent)
- SUFU: Meningioma (ORPHA:2495, occasional)
- SOST: sclerosteosis 1 (OMIM:269500); Hyperostosis corticalis generalisata (ORPHA:3416, frequent); Sclerosteosis (ORPHA:3152, frequent)
- TFAP2A: branchiooculofacial syndrome (OMIM:113620, 1/6)
- NOD2: Blau syndrome (ORPHA:90340, occasional)
- SLC25A4 (solute carrier family 25 member 4): Autosomal dominant progressive external ophthalmoplegia (ORPHA:254892, frequent); progressive external ophthalmoplegia with mitochondrial DNA deletions, autosomal dominant 2 (OMIM:609283)
- KY (kyphoscoliosis peptidase): myofibrillar myopathy 7 (OMIM:617114, 2/2)
- CRLF1: Cold-induced sweating syndrome 1 (OMIM:272430)
- PUF60: Intellectual disability-cardiac anomalies-short stature-joint laxity syndrome (ORPHA:508498, occasional)
- ZC4H2: Wieacker-Wolff syndrome, female-restricted (OMIM:301041); Wieacker-Wolff syndrome (OMIM:314580)
- SGCD (sarcoglycan delta): Delta-sarcoglycan-related limb-girdle muscular dystrophy R6 (ORPHA:219, frequent)
- NEB: Typical nemaline myopathy (ORPHA:171436, frequent); Intermediate nemaline myopathy (ORPHA:171433, frequent); Severe congenital nemaline myopathy (ORPHA:171430, frequent)
- GSN: AGel amyloidosis (ORPHA:85448, frequent)
- MYL2 (myosin light chain 2): myopathy, myofibrillar, 12, infantile-onset, with cardiomyopathy (OMIM:619424, 2/13)
- DPAGT1: Congenital myasthenic syndrome with glycosylation defect (ORPHA:353327, occasional)
- KIF1B: Charcot-Marie-Tooth disease type 2A1 (OMIM:118210, 1/2)
- TERT (telomerase reverse transcriptase): Meningioma (ORPHA:2495, occasional)
- CFL2: Typical nemaline myopathy (ORPHA:171436, frequent)
- TRIM32: autosomal recessive limb-girdle muscular dystrophy type 2H (OMIM:254110)
- CHRND: congenital myasthenic syndrome 3B (OMIM:616322); congenital myasthenic syndrome 3C (OMIM:616323, 1/1)
- TK2: Autosomal recessive progressive external ophthalmoplegia (ORPHA:254886, frequent)
- GMPPB: Congenital myasthenic syndrome with glycosylation defect (ORPHA:353327, occasional); Congenital muscular dystrophy with intellectual disability (ORPHA:370968, occasional)
- PTRH2 (peptidyl-tRNA hydrolase 2): Infantile multisystem neurologic-endocrine-pancreatic disease (ORPHA:456312, frequent)
- BAP1: Meningioma (ORPHA:2495, occasional)
- TRPV4: scapuloperoneal spinal muscular atrophy, autosomal dominant (OMIM:181405)
- SALL4: Duane-radial ray syndrome (OMIM:607323)
- CHD7: CHARGE syndrome (ORPHA:138, frequent); CHARGE syndrome (OMIM:214800, 5/19)
- PEX6: Infantile Refsum disease (ORPHA:772, occasional)
- PEX19: Infantile Refsum disease (ORPHA:772, occasional)
- GAN: Giant axonal neuropathy (ORPHA:643, frequent); giant axonal neuropathy 1 (OMIM:256850)
- VCP: inclusion body myopathy with Paget disease of bone and frontotemporal dementia type 1 (OMIM:167320, occasional)
- SIX1: branchiootorenal syndrome 1 (OMIM:113650); BOR syndrome (ORPHA:107, occasional); Branchiootic syndrome (ORPHA:52429, occasional)
- SIX5: BOR syndrome (ORPHA:107, occasional)
- KLHL40: Severe congenital nemaline myopathy (ORPHA:171430, frequent); nemaline myopathy 8 (OMIM:615348, 23/23)
- CHCHD10: autosomal dominant mitochondrial myopathy with exercise intolerance (OMIM:616209)
- GJA1: Craniometaphyseal dysplasia (ORPHA:1522, occasional); craniometaphyseal dysplasia, autosomal recessive (OMIM:218400)
- DNAJB6: autosomal dominant limb-girdle muscular dystrophy type 1D (DNAJB6) (OMIM:603511, occasional)
- STAG2 (STAG2 cohesin complex component): Mullegama-Klein-Martinez syndrome (OMIM:301022, 1/1)
- RRM1: Autosomal recessive progressive external ophthalmoplegia (ORPHA:254886, frequent)
- BIN1: Autosomal recessive centronuclear myopathy (ORPHA:169186, frequent); myopathy, centronuclear, 2 (OMIM:255200, 1/3)
- PEX12: Infantile Refsum disease (ORPHA:772, occasional)
- PEX10 (peroxisomal biogenesis factor 10): Infantile Refsum disease (ORPHA:772, occasional)
- CTNNB1: Osteopathia striata-cranial sclerosis syndrome (ORPHA:2780, occasional)
- HOXB1 (homeobox B1): facial paresis, hereditary congenital, 3 (OMIM:614744, 3/3)
- POMT1: Congenital muscular dystrophy with intellectual disability (ORPHA:370968, occasional); muscular dystrophy-dystroglycanopathy (congenital with impaired intellectual development), type B, 1 (OMIM:613155)
- BAG3: myofibrillar myopathy 6 (OMIM:612954)
- ANKH: Craniometaphyseal dysplasia (ORPHA:1522, occasional); craniometaphyseal dysplasia, autosomal dominant (OMIM:123000, 4/5)
- REV3L: Moebius syndrome (ORPHA:570, very frequent)
- BCL11A: 2p15p16.1 microdeletion syndrome (ORPHA:261349, occasional)
- ADA2: Sneddon syndrome (OMIM:182410)
- LRP12: oculopharyngodistal myopathy 1 (OMIM:164310)
- CHRNB1: congenital myasthenic syndrome 2A (OMIM:616313)
- MYMK: Carey-Fineman-Ziter syndrome (ORPHA:1358, very frequent); Carey-Fineman-Ziter syndrome 1 (OMIM:254940, 8/8)
- SMARCB1: Meningioma (ORPHA:2495, occasional)
- MYPN: Cap myopathy (ORPHA:171881, occasional); MYPN-related myopathy (OMIM:617336)
- XPO1: 2p15p16.1 microdeletion syndrome (ORPHA:261349, occasional)
- CHKB: megaconial type congenital muscular dystrophy (OMIM:602541)
- SQSTM1: distal myopathy with rimmed vacuoles (OMIM:617158, 2/3)
- TTN: Autosomal recessive centronuclear myopathy (ORPHA:169186, frequent)
- COL12A1: Ullrich congenital muscular dystrophy 2 (OMIM:616470, 1/3)
- TRAF7: Meningioma (ORPHA:2495, occasional)
- POMT2 (protein O-mannosyltransferase 2): Congenital muscular dystrophy with intellectual disability (ORPHA:370968, occasional); muscular dystrophy-dystroglycanopathy (congenital with impaired intellectual development), type B, 2 (OMIM:613156)
- TOR1A: early-onset generalized limb-onset dystonia (OMIM:128100, 1/1)
- SLC39A14: hyperostosis cranialis interna (OMIM:144755, 9/13)
- UBA2: Aplasia cutis congenita (ORPHA:1114, occasional)
- SEMA3E: CHARGE syndrome (ORPHA:138, frequent)
- LAMB2: Synaptic congenital myasthenic syndrome (ORPHA:98915, frequent)
- KMT2D: choanal atresia-athelia-hypothyroidism-delayed puberty-short stature syndrome (OMIM:620186, 1/9)
- PEX11B: Infantile Refsum disease (ORPHA:772, occasional)
- CAPN3: autosomal recessive limb-girdle muscular dystrophy type 2A (OMIM:253600, occasional)
- HLA-DRB1: Sarcoidosis (ORPHA:797, occasional)
- PABPN1: oculopharyngeal muscular dystrophy 1 (OMIM:164300)
- PEX13: Infantile Refsum disease (ORPHA:772, occasional)
- TUBB3 (tubulin beta 3 class III): fibrosis of extraocular muscles, congenital, 3A, with or without extraocular involvement (OMIM:600638, 3/8)
- CLCN7 (Cl-/H+ antiporter 7): autosomal dominant osteopetrosis 2 (OMIM:166600); autosomal recessive osteopetrosis 4 (OMIM:611490); Albers-Schönberg osteopetrosis (ORPHA:53, very frequent)
- TUBB6: facial palsy, congenital, with ptosis and velopharyngeal dysfunction (OMIM:617732, 11/12)
- TGFB1: Camurati-Engelmann disease (ORPHA:1328, occasional)
- SPEG: Autosomal recessive centronuclear myopathy (ORPHA:169186, frequent)
- ADNP: ADNP-related multiple congenital anomalies - intellectual disability - autism spectrum disorder (OMIM:615873, 1/10)
- FRG1: facioscapulohumeral muscular dystrophy 1 (OMIM:158900)
- COL6A2 (collagen type VI alpha 2 chain): Myosclerosis, Autosomal Recessive (OMIM:255600, 1/2)
- TOP3A: Autosomal recessive progressive external ophthalmoplegia (ORPHA:254886, frequent)
- DNM2: autosomal dominant centronuclear myopathy (OMIM:160150)
- MYH7: MYH7-related skeletal myopathy (OMIM:160500)
- DES: myofibrillar myopathy 1 (OMIM:601419)
- PTDSS1: Lenz-Majewski hyperostotic dysplasia (ORPHA:2658, frequent)
- PEX14: Infantile Refsum disease (ORPHA:772, occasional)
- GFPT1: congenital myasthenic syndrome 4C (OMIM:608931); Congenital myasthenic syndrome with glycosylation defect (ORPHA:353327, occasional); congenital myasthenic syndrome 12 (OMIM:610542)
- NF2: Meningioma (ORPHA:2495, occasional); Full NF2-related schwannomatosis (ORPHA:637, occasional)
- PDGFB: Meningioma (ORPHA:2495, occasional)
- TPM3: Intermediate nemaline myopathy (ORPHA:171433, frequent); Cap myopathy (ORPHA:171881, occasional); congenital myopathy 4A, autosomal dominant (OMIM:255310)
- COL13A1: congenital myasthenic syndrome 19 (OMIM:616720, 2/3); Synaptic congenital myasthenic syndrome (ORPHA:98915, frequent)
- MTMR2: Charcot-Marie-Tooth disease type 4B1 (OMIM:601382)
- PLEC: Aplasia cutis congenita (ORPHA:1114, occasional)
- LARGE1: Congenital muscular dystrophy with intellectual disability (ORPHA:370968, occasional); muscular dystrophy-dystroglycanopathy type B6 (OMIM:608840)

Genes in whose patients this phenotype was looked for and not seen (1):
- KBTBD13 : nemaline myopathy 6 (OMIM:609273, 0/24)

Further genes annotated to more specific terms (28):
ABCA1, ADCY6, ADGRG1, CNTNAP1, CRPPA, CRYAB, DMPK, EBF3, FKTN, GLE1, HK1, ITPR1, ITPR3, JPH1, KBTBD13, MPZ, MTRFR, NOTCH3, PI4KA, SCO2, SHMT2, SLC12A6, SRPX2, SUCLA2, SUPT16H,
SYNE1, XRCC2, YME1L1

Identifier: HP:0010628
Synonyms: Bell's palsy; Cranial nerve VII palsy; Facial nerve palsy; Facial nerve paralysis; Facial palsy, unilateral or bilateral; Seventh cranial nerve palsy
Parent terms: is a Muscle weakness; is a Cranial nerve paralysis; is a Abnormal seventh cranial physiology; is a Weakness of facial musculature
Child terms with annotated genes: Facial diplegia (46); Unilateral facial palsy (4); Bilateral facial palsy (3)
